Organism: Homo sapiens
Source: Enrichr library Rummagene transcription factors
Set type: gene sets mined from supplementary tables of open-access papers
Resource: https://rummagene.com/

Genes (69):
ABCA1, ACVR2A, AKAP13, BRINP2, CADPS2, CARTPT, CDH10, CDH11, CDH13, CDH8, CDK14, COXFA4, CR2, CREB1, CRIM1, CTNNA2, CXCR4, CYP51A1, DKK2, EDIL3, ERC2, ESRRG, GALR1, GAP43, GFRA1,
GLS, GPR63, GRIA1, GRIA3, HAS2, HPGD, KCND2, KLF4, LAPTM4B, LEP, LPL, MDGA1, MEST, MYO1B, NECTIN3, NEUROD6, NKAIN2, NPTX2, NPY, NRP2, PDE1C, PLA2G4A, PLXNA2, POLE4, PPARGC1A,
RALYL, ROBO1, RP1, RSPO2, RUNX1T1, SHTN1, SLC6A11, SORCS3, SPHKAP, SPOCK3, TAC1, TG, TMEFF2, TMEM74, TNFSF11, TRPS1, XKR4, ZBTB18, ZFPM2

Gene list: PMC8378744-pone.0248199.s018.xlsx-Sheet1-Supplemental Table S13 Downstream Targets Of CREB Identified Using Ingenuity Pathway Analysis CREB1
Study: PMC8378744
